Organism: Homo sapiens
Source: miEAA, GO Annotations mature

microRNAs (1):
hsa-miR-15a-3p

microRNA set: activation of cysteine-type endopeptidase activity involved in apoptotic process (GO:0006919)
